Organism: Mus musculus
Source: TransmiR v3, literature

Activated microRNAs (1):
- mmu-mir-98: osteoblasts, EMSA, ChIP, Luciferase reporter assay; PMID 29949140

Transcription factor: Sp7 (Sp7 transcription factor 7)
